Phenotype: oxidative phosphorylation: increased
Species: Saccharomyces cerevisiae S288C
Database: Saccharomyces Genome Database phenotype annotations
Description: The oxidation of nutrients to generate ATP, performed by enzymes of the mitochondrial inner membrane.

Genes whose perturbation gives this phenotype (2):
- PGC1 (phosphatidylglycerol phospholipase): null, classical genetics, oxidative phosphorylation and oxygen consumption are increased 2-fold PMID:26482708
- PGA3 (cytochrome-b5 reductase): overexpression, classical genetics PMID:19239415
